Disease: Aspirin exacerbated respiratory disease
Species: Homo sapiens
Database: DisGeNET, all sources
UMLS: C3853540
Class: Disease or Syndrome

Score 0.1 to 0.3 (1):
- PTGS1 (prostaglandin-endoperoxide synthase 1)

Score below 0.1, mostly text-mined (93):
FEV, MT-CO1, PTGS2, COX8A, CPOX, COX5A, POSTN, MT-CO2, MTCO2P12, HLA-DPB1, IL4, PTGER2, SPAG11B, IL33, SPAG11A, AGER, ARSA, CBLIF, HSPA4, IL1B, RNASE3, PTGDR2, HPGDS, TSLP, DCBLD2,
ADRB2, ALOX5, ALOX15, ANXA4, DDR1, CD58, CCR3, CNR2, CST2, CYP2C19, CD55, CTTN, FABP1, FANCC, GTF2H4, HLA-DQA1, HLA-DQB1, HLA-DRB1, HLA-DRB3, HLA-DRB4, HMGB1, HOXD13, HSPA1B, IFNG, IL1A,
IL2, IL5, IL5RA, IL10, IL13, IL16, IL17A, KIFC1, EPCAM, NOS1, NOS2, ENPP3, PTGDS, RAB1A, CCL17, CCL18, CCL24, SFTPD, SPTBN2, TAP1, TAP2, TAPBP, TBXA2R, TNF, HSP90B2P,
TWIST1, TRIM26, PTGES, HACL2, IL17RA, POLR1H, SLC38A2, IMPACT, DPP10, TRPM3, SLC38A1, OBSCN, MUCL3, COL26A1, OR2AG1, CNKSR3, FLCN, RGS7BP
